Compound: PD170050
Species: Homo sapiens
Database: Probes & Drugs

Targets (5):
- BTK (Bruton tyrosine kinase): biochemical pActivity 6.88
- EGFR (epidermal growth factor receptor): biochemical pActivity 5.63
- ITK (IL2 inducible T cell kinase): covalent; biochemical pActivity 7.89; cellular pActivity 6.92
- JAK3 (Janus kinase 3): biochemical pActivity 6.5
- LCK (LCK proto-oncogene, Src family tyrosine kinase): biochemical pActivity 6.81
